Organism: Drosophila melanogaster
Source: Gene Ontology annotations
Aspect: biological process
Evidence codes: IEA electronic annotation; ISS sequence or structural similarity

Genes annotated directly (1):
- CG6659 (uncharacterized protein): involved in, IEA; ISS

GO term: protein C-linked glycosylation
A protein glycosylation process in which a carbohydrate or carbohydrate derivative unit is added to a protein via a C atom.
Identifier: GO:0018103
Synonyms: protein amino acid C-linked glycosylation
Parent terms: is a glycoprotein biosynthetic process
